Organism: Homo sapiens
Source: Harmonizome dataset DisGeNET Gene-Phenotype Associations
Set type: phenotype
Association: gene-phenotype associations curated from genetic association studies
Measurement: genetic association by data aggregation from genome-wide association and other genetic association studies

Genes (75):
ACE AGT AGTR1 AGTR2 AQP5 ATP7A BMP4 CBL CFTR DCN DSEL EDIL3 EDN1 EDNRA EDNRB EFNB1 ELN EP300 FGF18 FGF2 FGF7 FOXA2 FREM1 GATA4 GATA6
GJA1 HLX HOXA5 HOXB3 ICAM1 IGF1 IGF2 IGFBP3 IGFBP5 IL6 KCNA2 KCNB1 KCNMA1 KIF7 LRP1 LRP2 MEF2A MMP1 MYOD1 NDST1 NKX2-1 NOS2 NOS3 NPPA NPPB
NR2F2 PAX3 PDGFRA RAC1 RARB RXRA SFTPB SFTPC SHH SLIT3 SOD1 SOD2 SOX7 STRA6 TGFB1 THRA THRB TIMP2 TNF TWIST1 UCHL1 VCAM1 VEGFA WT1 ZFPM2

Gene list: Diaphragmatic Hernia
Link: https://www.disgenet.org/browser/0/1/0/C0019284
